Gene list: NEK3
Organism: Homo sapiens
Source: Harmonizome dataset KEA Substrates of Kinases
Set type: kinase
Association: substrate-kinase associations from low-throughput or high-throughput phosphoproteomics data
Measurement: association by data aggregation
NIMA-related kinase 3. This gene encodes a member of the NimA (never in mitosis A) family of serine/threonine protein kinases. The encoded protein differs from other NimA family members in that it is not cell cycle regulated and is found primarily in the cytoplasm. The kinase is activated by prolactin stimulation, leading to phosphorylation of VAV2 guanine nucleotide exchange factor, paxillin, and activation of the RAC1 GTPase. Multiple transcript variants encoding different isoforms have been found for this gene.[provided by RefSeq, Mar 2009] (NCBI Entrez Gene Database, 4752)
Link: http://www.ncbi.nlm.nih.gov/gene/4752

Genes (1):
NEK3
